Set: TRAPPC5
Species: Homo sapiens
Database: Harmonizome dataset Pathway Commons Protein-Protein Interactions
Description: trafficking protein particle complex 5.  (NCBI Entrez Gene Database, 126003)
Link: http://www.ncbi.nlm.nih.gov/gene/126003
Set type: interacting protein
Association: protein-protein associations from low-throughput or high-throughput protein-protein interaction data
Measurement: association by data aggregation

Genes (481):
LAMTOR3, SH3BP1, RINT1, TRAPPC6A, TAOK1, SEC61A1, PPP2R1B, RAB43, AGK, RAP1A, RAP1GDS1, ERBIN, ARCN1, GAPVD1, RAC1, SNX9, SHD, PRKAR2A, TRAPPC4, NIBAN2, ATP6V1D, TTI1, VPS16, SGK3, SNX17,
LEMD3, SEPTIN8, SIGMAR1, RAB25, LANCL1, VRK1, SNTB2, AP3B1, RHOT1, SACM1L, MAPK3, GOPC, PACSIN2, ARL15, EXOC7, CPLX1, DOCK5, NSF, ATP6V1B2, VPS33B, VPS51, SNAPIN, EXOC1, RAP2B, CDC23,
GRTP1, TRAPPC9, VPS29, PRKAG1, ERGIC2, SEL1L, RUFY1, STX4, NKIRAS2, RHOA, PITPNM1, HGS, TBC1D10B, VPS39, ARHGEF1, EXPH5, RPS6KA4, MAPK13, DTNBP1, CDK11A, SLC30A9, MAP2K4, PITPNA, PRKAB1, GOLIM4,
KIF5B, ABR, SEPTIN7, VPS45, SEC31A, COPZ1, DUSP3, STX7, PHLDA3, ADRM1, EXOC5, VPS28, SNF8, MVP, GSK3B, EHD1, IST1, CDK1, SNX5, GTPBP1, RPS6KA5, SYNJ2BP, SH2D3A, SKP1, CDIPT,
XPO7, PIK3R4, GBA1, SMC1A, RAB13, PDZD8, YKT6, SH3GLB1, VPS37B, MAPKAPK2, PTP4A1, SMC3, PHLDA2, ANXA9, PLEK2, ABI1, MAPK8, TELO2, TAOK3, CUX1, RALA, AP3M1, SNX14, COPB1, COPE,
CALM1, STXBP2, PRKDC, TUBGCP2, RPS6KA1, RB1, DOP1B, VTA1, NAPA, TMEM102, SELENBP1, AP3S1, VPS36, GADD45GIP1, TRAPPC3, SNX3, RBX1, ATP6V1A, KLC4, RANGAP1, ARL8B, MON2, ARL5A, ATP6V1E1, BLOC1S2,
CLPB, WASHC5, CSNK1D, KHDRBS1, NEK6, SPC25, NEU1, FIG4, DYNC1LI2, TXLNA, PLIN3, WASHC4, TRAPPC6B, SEPTIN10, ECSIT, PRKAA1, SMAD4, GBF1, SNX8, SYK, SDF4, TAGLN2, MAPK14, NF2, NF1,
RAB2A, RAB7A, RHOF, ZFPL1, CLCN7, MAD2L1, SNX15, ARAP3, BLOC1S4, GOLPH3, TNK1, SMC4, ARHGEF10L, SNX7, TGFBRAP1, GOSR2, ERLIN2, NEDD1, STX12, USP9X, BIN1, GNA11, ARAF, STOML2, ERBB3,
SCYL1, PLEKHF2, MCM2, RANBP17, PLEKHA1, ARF6, PPP2R2A, VPS26A, LAMP2, VPS52, CISD2, LYN, OSBP, ATP6V1H, TRAPPC1, HIP1R, TBC1D17, AP2B1, RAB9A, CLTA, TRIM28, HAUS3, PPP1CA, EXOC6, PTPN9,
KNTC1, DYNLL1, HIP1, GOLGA7, NRAS, CDK5, DOCK1, PLA2G4A, MAP2K3, RRAS, VAPB, OSBPL11, RSU1, PSAP, SNAP23, GM2A, XPO4, CALR, KIF11, SEC61G, WASH2P, URGCP, CSNK2A2, CDC42SE2, CDC42BPB,
TTC19, SEC22B, JAK1, COG5, STEAP3, CLN5, SNX13, SNX12, ATP6V0C, ITPK1, PICK1, STAT5B, MOB1B, YIF1A, EXOC4, STK39, STX3, EPB41L2, SMAD2, RMND1, BAIAP2, SCAMP2, ACAP2, RALB, STK38,
ZW10, DYNLRB1, AP2A2, TM9SF1, SCARB2, NUDC, RAB8A, ATP6V1C2, COG3, AP2M1, RAB18, HTT, MYOF, MAPK1, UBC, NAGLU, HLA-B, VAC14, ROCK1, VPS33A, NAAA, CTSA, TBC1D1, RAB5A, ELMO3,
TSC1, SCFD2, VPS11, TRAPPC10, AP1S1, SNAP29, EPHB2, CKAP5, ARL6IP1, ILK, IRF9, RAB35, TAP2, VASP, ARFGEF2, ARHGAP8, RAB20, SEPTIN11, TRAPPC2L, ARFGEF1, PSEN1, PDS5B, MYO6, ATG3, OSBPL3,
PTPN1, BCAP31, REPS1, PPM1B, MOSPD2, DYNC1I2, USE1, LIN7C, STAT5A, BLOC1S1, KLC2, PDS5A, GNAQ, RIN1, HAX1, SNX4, GDI2, EXOC2, TBC1D4, BNIP1, HSPA1B, ARHGAP17, CDC42, HOOK2, LAMP1,
PIK3R1, SNX2, AP3D1, PDCD4, GOLPH3L, CAB39, RABL2A, DCTN2, FGD3, LSG1, OXSR1, FERMT1, EXOC3, ACSF2, APPL2, CDC42BPG, UNC93B1, ANXA6, GPRC5A, GALC, NCSTN, STARD7, HAUS1, DYNC1LI1, VAPA,
TAP1, KLC1, CIB1, RAB5B, NRF1, EPB41L5, RAB21, STAT3, SNX1, RAB1A, LRBA, PPT1, STXBP3, RANBP1, GOLT1B, MAP1S, VPS25, TBC1D9B, RHEB, DGKQ, EXOC8, RAB1B, ARFRP1, FGD4, FNBP1L,
RIC8A, CHEK1, SEPTIN9, WLS, VAMP3, RAB3IP, STX18, SEC61B, ARL2, ARHGEF26, SH3GLB2, WDFY3, PCYOX1, VPS35, TRAPPC3L, SH3GL2, STAT6, TJP2, ATR, DNM1L, RHOG, ANAPC7, MAP2K2, PTPN6, SNX27,
AP2A1, PCTP, EGFR, TRAPPC2, PTK2, RRAS2, PGAM5, VPS18, ARHGAP1, GOSR1, RAB3GAP2, STX17, CHP1, ZWILCH, STAT1, TSG101, SCAMP1, ANKFY1, TMED1, NAPG, SCAMP3, WDFY1, OSBPL8, NCAPG, SEPTIN2,
STAM, TLN1, CLASP2, TNFAIP8, EHD4, PMF1, ARHGEF2, USO1, CHMP6, NEK9, ACAA1, SNX6, CASK, COPB2, STX5, DIAPH1, SCAMP4, COG4, TBC1D15, A2M, MVB12A, FLII, SFT2D2, ERGIC1, PTK2B,
RPS6KA3, HOOK1, ARHGAP18, RHOT2, MTOR, XPOT
